LRRC28 (Homo sapiens): relations recorded in curated interaction databases

LRRC28 interacts with AMBRA1 (BioGRID) [PMID 33961781]; CCT7 (BioGRID) [PMID 26186194]; CUL5 (IntAct/BioGRID) [PMID 28514442, 31253590, 33961781]; ELOB (BioGRID) [PMID 31253590]; HSP90AB4P (IntAct/BioGRID) [PMID 26186194, 28514442, 33961781]; HSPA1A (BioGRID) [PMID 26186194]; HSPA1B (BioGRID) [PMID 26186194]; HSPA1L (BioGRID) [PMID 26186194, 33961781]; HSPA6 (BioGRID) [PMID 26186194]; HSPA7 (BioGRID) [PMID 26186194]; HSPA8 (IntAct/BioGRID) [PMID 26186194, 28514442, 33961781]; HSPD1 (IntAct/BioGRID) [PMID 26186194, 28514442, 33961781]; NFATC1 (IntAct/BioGRID) [PMID 28514442, 33961781]; SUGT1 (BioGRID) [PMID 33961781].